# oculoauricular syndrome

Organism: Drosophila melanogaster
Source: Alliance of Genome Resources disease annotations
Evidence codes: IEA electronic annotation

A syndrome characterized by microcornea, microphthalmia, anterior-segment dysgenesis, cataract, coloboma of various parts of the eye, abnormalities of the retinal pigment epithelium, and rod-cone dystrophy and a particular cleft ear lobule.

Associated genes (1):
- Hmx (H6-like-homeobox): implicated via orthology, IEA based on HMX1 (Hsa), Hmx1 (Mmu)

Identifier: DOID:0060482
Synonyms: HMX1-RELATED CONDITION; microphthalmia, microcornea, anterior segment dysgenesis, cataract, ocular coloboma, retinal pigment epithelium abnormalities, rod-cone dystrophy, and anomalies of the external ear; OCACS; SCHORDERET-MUNIER-FRANCESCHETTI SYNDROME
Parent terms: is a syndrome; is a Eye Abnormalities
